ABI1 (Homo sapiens): relations recorded in curated interaction databases

ABI1 interacts with ABI2 (IntAct/BioGRID) [PMID 26496610, 28514442, 32296183, 33961781, 35831314]; ABL1 (IntAct/BioGRID/HPRD) [PMID 8943360, 9010225, 9593709, 11418237, 12672821, 17101133 and 2 more]; ABL2 (IntAct) [PMID 20598684]; ACAA1 (BioGRID) [PMID 33961781]; ACTB (BioGRID) [PMID 35271311]; ACTC1 (BioGRID) [PMID 30890647]; ACTG1 (BioGRID) [PMID 35271311]; ACTN2 (BioGRID) [PMID 23414517]; AIMP2 (BioGRID) [PMID 35546148]; AKAP12 (IntAct/BioGRID) [PMID 31980649]; AKT1 (BioGRID) [PMID 34941261]; AMZ1 (IntAct/BioGRID) [PMID 28514442, 33961781]; APBB1 (BioGRID/HPRD) [PMID 16055720]; ARHGAP12 (BioGRID) [PMID 33961781]; ATG16L1 (BioGRID) [PMID 30196744]; BAIAP2 (IntAct/BioGRID) [PMID 15289329, 26186194, 26496610, 28514442, 33961781, 35271311]; BAP1 (BioGRID) [PMID 35446349]; BCAR1 (BioGRID) [PMID 35831314]; BCLAF1 (IntAct/BioGRID) [PMID 31980649]; BRK1 (IntAct/BioGRID) [PMID 26496610, 33961781]; BTF3 (BioGRID) [PMID 35831314]; C10orf88 (IntAct/BioGRID) [PMID 28514442]; C11orf52 (BioGRID) [PMID 34079125]; C22orf15 (IntAct/BioGRID) [PMID 32296183]; C9orf78 (BioGRID) [PMID 35241646].
ABI1 interacts with CACNA1A (IntAct/BioGRID) [PMID 21078624]; CAD (IntAct/BioGRID) [PMID 31980649]; CAMK2D (IntAct) [PMID 29426014]; CBL (IntAct/BioGRID) [PMID 17395426]; CBLB (IntAct) [PMID 20598684]; CBLC (IntAct) [PMID 20598684]; CCAR2 (BioGRID) [PMID 35831314]; CCDC22 (IntAct/BioGRID) [PMID 28514442, 33961781]; CCDC57 (IntAct/BioGRID) [PMID 32296183]; CCHCR1 (IntAct/BioGRID) [PMID 32296183]; CCNF (BioGRID) [PMID 36114006]; CCR1 (BioGRID) [PMID 33961781]; CDC123 (BioGRID) [PMID 22939629]; CDH1 (BioGRID) [PMID 25468996]; CDH23 (IntAct/BioGRID) [PMID 27173435]; CDK6 (IntAct) [PMID 22094256]; CFTR (IntAct) [PMID 36012204]; CGB2 (IntAct/BioGRID) [PMID 28514442, 33961781]; CIMAP1D (BioGRID) [PMID 26186194]; CMPK1 (IntAct/BioGRID) [PMID 31980649]; COG6 (IntAct/BioGRID) [PMID 28514442, 33961781]; CORO1C (IntAct/BioGRID) [PMID 31980649]; CRK (IntAct) [PMID 20598684]; CRKL (IntAct) [PMID 20598684]; CSK (IntAct) [PMID 20598684].
ABI1 interacts with CSNK1G3 (BioGRID) [PMID 35271311]; CTTN (BioGRID) [PMID 22939629, 35271311]; CYFIP1 (IntAct/BioGRID) [PMID 15048123, 26344197, 26496610, 27173435, 31980649, 35831314]; CYFIP2 (IntAct/BioGRID/HPRD) [PMID 15048123, 16055720, 26344197, 31980649, 35831314]; DHX38 (BioGRID) [PMID 35831314]; DNM2 (BIND) [PMID 15696170]; DNMBP (IntAct) [PMID 17101133]; DPP7 (IntAct/BioGRID) [PMID 31980649]; DST (IntAct/BioGRID) [PMID 23414517]; DTNB (IntAct/BioGRID) [PMID 32296183]; DTNBP1 (IntAct/BioGRID) [PMID 26186194, 28514442, 33961781]; EGFR (IntAct/BioGRID) [PMID 35384245, 35839699]; EIF3H (IntAct/BioGRID) [PMID 32296183]; EIF4G1 (BioGRID) [PMID 35831314]; EIF4G3 (BioGRID) [PMID 35831314]; ENAH (IntAct/BioGRID/HPRD) [PMID 12672821, 16055720, 17101133, 26496610]; ENKD1 (IntAct/BioGRID) [PMID 32296183]; EPHB2 (IntAct/BioGRID) [PMID 35384245]; EPS8 (BioGRID/HPRD) [PMID 9010225, 10499589, 11099046, 11524436, 14565974, 35831314]; EPS8L1 (BioGRID/HPRD) [PMID 14565974, 33961781, 35831314]; EPS8L2 (BioGRID) [PMID 14565974, 35831314]; EPS8L3 (BioGRID) [PMID 14565974]; ESR1 (IntAct/BioGRID) [PMID 31527615]; ESR2 (BioGRID) [PMID 29509190]; EZR (IntAct/BioGRID) [PMID 29568061, 34079125].
ABI1 interacts with FAM124B (IntAct/BioGRID) [PMID 32296183]; FBXL19 (IntAct/BioGRID) [PMID 32296183]; FER (IntAct) [PMID 20598684]; FES (IntAct) [PMID 20598684]; FGFR1 (IntAct/BioGRID) [PMID 35384245]; FGFR1OP2 (BioGRID) [PMID 33961781]; FGR (IntAct) [PMID 20598684]; FHL2 (IntAct/BioGRID) [PMID 32296183]; FRK (IntAct) [PMID 20598684]; FXR1 (IntAct/BioGRID) [PMID 21653829]; FYN (IntAct) [PMID 20598684]; GAS7 (IntAct/BioGRID) [PMID 16055720]; GRB10 (IntAct) [PMID 20598684]; GRB2 (IntAct) [PMID 20598684]; HCK (IntAct) [PMID 20598684]; HHEX (IntAct/BioGRID) [PMID 32296183]; HNRNPK (IntAct/BioGRID) [PMID 23414517, 32296183]; HOMER1 (IntAct/BioGRID) [PMID 32296183]; HOMER3 (IntAct/BioGRID) [PMID 26496610, 28514442, 32296183, 33961781]; HRAS (BioGRID) [PMID 30639242]; HSD17B12 (IntAct/BioGRID) [PMID 31980649]; HSPA6 (IntAct/BioGRID) [PMID 31980649]; HSPA7 (IntAct/BioGRID) [PMID 31980649]; HSPA8 (IntAct/BioGRID/HPRD) [PMID 15048123, 31980649]; HSPB1 (IntAct/BioGRID) [PMID 31980649].
ABI1 interacts with HULC (BioGRID) [PMID 32572027]; IKBIP (IntAct/BioGRID) [PMID 28514442]; INPPL1 (IntAct) [PMID 20598684]; ITGA3 (IntAct/BioGRID) [PMID 31980649]; ITGA4 (IntAct/DIP) [PMID 21173240]; ITK (IntAct) [PMID 20598684]; IVNS1ABP (IntAct/BioGRID) [PMID 31980649]; KCNK3 (IntAct) [PMID 36012204]; KIAA0408 (IntAct/BioGRID) [PMID 23414517]; KIAA1217 (IntAct/BioGRID) [PMID 32296183]; KRAS (BioGRID) [PMID 34079125]; KTN1 (IntAct/BioGRID) [PMID 23414517]; LAMP1 (IntAct/BioGRID) [PMID 29568061]; LAMTOR1 (BioGRID) [PMID 34079125]; LCK (IntAct/BioGRID) [PMID 20598684, 34079125]; LHX4 (IntAct/BioGRID) [PMID 26186194, 28514442, 33961781]; LMO1 (IntAct/BioGRID) [PMID 32296183]; LYN (IntAct/BioGRID) [PMID 20598684, 34079125]; MAB21L2 (IntAct/BioGRID) [PMID 32296183]; MAPT (IntAct) [PMID 35063084]; MINK1 (HPRD) [PMID 15032605]; MKI67 (IntAct/BioGRID) [PMID 26496610]; MRFAP1 (IntAct/BioGRID) [PMID 23414517]; MRFAP1L1 (IntAct/BioGRID) [PMID 23414517]; MYO1C (IntAct/BioGRID) [PMID 31980649].
ABI1 interacts with NAPSA (HPRD) [PMID 15048123]; NCF1 (BIND/IntAct/HPRD) [PMID 12681507]; NCK1 (IntAct/BioGRID/HPRD) [PMID 11418237, 11557983, 33961781]; NCK2 (IntAct/BioGRID/HPRD) [PMID 11557983, 26186194, 28514442, 33961781]; NCKAP1 (IntAct/BioGRID/HPRD) [PMID 11418237, 15048123, 16055720, 26344197, 26496610, 27173435 and 4 more]; NCKAP1L (BioGRID) [PMID 26344197]; NEB (IntAct/HPRD) [PMID 15048123]; NFASC (IntAct/BioGRID) [PMID 32296183]; NHS (IntAct/BioGRID) [PMID 26496610]; NHSL1 (IntAct/BioGRID) [PMID 26496610, 31980649]; NHSL2 (IntAct/BioGRID) [PMID 28514442, 32296183, 33961781]; NHSL3 (IntAct/BioGRID) [PMID 26496610, 31980649, 33961781]; NIN (IntAct/HPRD) [PMID 15048123]; NTRK3 (IntAct/BioGRID) [PMID 35384245]; NXN (IntAct/BioGRID) [PMID 27173435]; OCLN (BioGRID) [PMID 34079125]; OGT (BioGRID) [PMID 32994395]; PAK2 (HPRD) [PMID 11956071]; PCM1 (IntAct/BioGRID) [PMID 27107012]; PCMT1 (IntAct/BioGRID) [PMID 26186194, 28514442]; PDCD4 (IntAct/BioGRID) [PMID 31980649]; PFN1 (BioGRID) [PMID 35271311]; PIK3R1 (IntAct/BioGRID) [PMID 20598684]; PIK3R2 (IntAct) [PMID 20598684]; PIK3R3 (IntAct) [PMID 20598684].
ABI1 interacts with PLCG1 (IntAct) [PMID 20598684]; PLEKHA4 (BioGRID) [PMID 31091453]; PPIH (BioGRID) [PMID 35831314]; PPP2R1A (IntAct/BioGRID) [PMID 26496610]; PRKAA1 (IntAct/BioGRID) [PMID 20368287]; PRKAA2 (IntAct/BioGRID) [PMID 32296183]; PRPF40A (BioGRID) [PMID 16055720]; PRPS1 (IntAct/BioGRID) [PMID 31980649]; PRPS2 (IntAct/BioGRID) [PMID 31980649]; PRPSAP1 (IntAct/BioGRID) [PMID 31980649]; PRPSAP2 (IntAct/BioGRID) [PMID 31980649]; PRSS21 (HPRD) [PMID 16055720]; PSMA3 (BioGRID) [PMID 35831314]; PURA (BioGRID) [PMID 35831314]; RAB35 (BioGRID) [PMID 34079125]; RAB9A (BioGRID) [PMID 34079125]; RAC1 (BioGRID) [PMID 31871319]; RAC2 (BioGRID) [PMID 31871319]; RAC3 (BioGRID) [PMID 31871319]; RAPH1 (IntAct/BioGRID) [PMID 26496610]; RASA1 (IntAct) [PMID 20598684]; RBM14 (IntAct/BioGRID) [PMID 26496610]; RBM15 (IntAct/BioGRID) [PMID 32296183]; RCOR3 (IntAct/BioGRID) [PMID 32296183]; RET (BioGRID) [PMID 27107012].
ABI1 interacts with RHOB (BioGRID) [PMID 34079125]; RIN3 (IntAct/BioGRID) [PMID 32552912]; RPS6KA2 (BioGRID) [PMID 31678930]; RYK (BioGRID) [PMID 21875946]; SF3A3 (BioGRID) [PMID 26344197]; SHANK3 (IntAct/BioGRID) [PMID 21653829]; SKP1 (BioGRID) [PMID 35831314]; SLC1A3 (BioGRID) [PMID 35271311]; SLC25A11 (IntAct/BioGRID) [PMID 31980649]; SLC25A3 (IntAct/BioGRID) [PMID 31980649]; SLC25A5 (IntAct/BioGRID) [PMID 31980649]; SLK (BioGRID) [PMID 35831314]; SMARCD1 (IntAct/BioGRID) [PMID 32296183]; SOCS7 (IntAct) [PMID 20598684]; SORBS1 (IntAct/BioGRID) [PMID 23414517]; SORBS2 (IntAct/BioGRID) [PMID 32296183]; SOS1 (IntAct/BioGRID/HPRD) [PMID 10499589, 35831314]; SOS2 (HPRD) [PMID 11003655]; SPG11 (BioGRID) [PMID 33961781]; SPTA1 (IntAct/HPRD) [PMID 9593709]; SPTAN1 (HPRD) [PMID 9593709]; SRC (IntAct) [PMID 20598684]; SRP68 (IntAct/BioGRID) [PMID 23414517]; SRRM1 (BioGRID) [PMID 21988832]; SSB (BioGRID) [PMID 26344197].
ABI1 interacts with STX4 (BioGRID) [PMID 34079125]; STX7 (BioGRID) [PMID 34079125]; SYNE1 (BioGRID) [PMID 23414517]; SYNE2 (IntAct/BioGRID) [PMID 23414517]; TCERG1 (BioGRID) [PMID 16055720]; TCF4 (IntAct/BioGRID) [PMID 25609649]; THOC6 (IntAct/BioGRID) [PMID 26496610]; TIMM50 (IntAct/BioGRID) [PMID 28514442]; TLN1 (IntAct/BioGRID) [PMID 23414517]; TRA2B (IntAct/BioGRID) [PMID 31980649]; TRAF3IP1 (IntAct) [PMID 31413325]; TRIM14 (BioGRID) [PMID 29053956]; TRIM67 (BioGRID) [PMID 36215168]; TRIP10 (IntAct/BioGRID) [PMID 32296183]; TSC1 (IntAct/BioGRID) [PMID 21653829]; TTC23 (IntAct/BioGRID) [PMID 32296183]; TUBA1B (IntAct/BioGRID) [PMID 31980649]; TUBB (IntAct/BioGRID) [PMID 31980649]; TUBB4B (IntAct/BioGRID) [PMID 31980649]; UBXN11 (IntAct/BioGRID) [PMID 26186194, 28514442, 33961781]; VARS2 (IntAct/BioGRID) [PMID 32296183]; VASP (IntAct/BioGRID/HPRD) [PMID 16055720, 26186194, 28514442, 32296183, 34079125]; VAV1 (IntAct) [PMID 20598684]; VAV2 (IntAct) [PMID 20598684]; WAS (HPRD) [PMID 16055720].
ABI1 interacts with WASF1 (IntAct/BioGRID/HPRD) [PMID 15048123, 26344197, 26496610, 27173435, 31980649, 35271311 and 1 more]; WASF2 (BIND/IntAct/BioGRID/HPRD) [PMID 15048123, 15541654, 16055720, 16155590, 17101133, 26344197 and 4 more]; WASF3 (IntAct/BioGRID) [PMID 28514442, 33961781]; WASL (BIND/BioGRID/HPRD) [PMID 16055720, 16155590, 26344197]; WIPF1 (HPRD) [PMID 16055720]; WIPF2 (HPRD) [PMID 16055720]; WWP2 (BioGRID) [PMID 31048545]; YES1 (IntAct) [PMID 20598684]; YWHAE (IntAct/BioGRID) [PMID 36931259]; YWHAG (IntAct/BioGRID) [PMID 33961781, 36931259]; YWHAH (IntAct/BioGRID) [PMID 36931259]; YWHAQ (IntAct/BioGRID) [PMID 36931259]; YWHAZ (IntAct/BioGRID) [PMID 36931259]; ZFPL1 (BioGRID) [PMID 34079125]; ZNF511 (IntAct/BioGRID) [PMID 26186194, 28514442, 33961781]; ZNF746 (BioGRID) [PMID 25315684]; ZRANB1 (BioGRID) [PMID 35944360].
ABI1 is in a complex with ABL1 (CORUM) [PMID 23740246]; BCAR1 (CORUM) [PMID 23740246]; BRK1 (CORUM) [PMID 15070726]; CYFIP1 (CORUM) [PMID 15070726]; EPS8 (CORUM) [PMID 14565974]; EPS8L1 (CORUM) [PMID 14565974]; EPS8L2 (CORUM) [PMID 14565974]; EPS8L3 (CORUM) [PMID 14565974]; NCKAP1 (CORUM) [PMID 15070726]; SOS1 (CORUM) [PMID 14565974]; WASF2 (CORUM) [PMID 15070726, 16155590]; WASL (CORUM) [PMID 16155590].